NCI-H524
Homo sapiens, Harmonizome dataset COSMIC Cell Line Gene CNV Profiles

Set type: cell line
Association: gene-cell line associations by copy number variation of gene across cell lines
Measurement: copy number variation by microarray

High copy number (15):
C3orf85 LINC00488 GUCA1C DPPA2 MORC1 LINC00861 POU5F1B IGHG1 IGHE IGHD ADAM6 FAM30A LINC00226 MIR1204 PVT1

Low copy number (9):
PPP2R3B PSG7 PSG3 PSG1 PSG10P PSG11 LOC100289650 PSG6 FFAR3
